# Alpha-Thalassemia 2

Organism: Rattus norvegicus
Source: Rat Genome Database disease ontology annotations
Evidence codes: ISO sequence orthology

Genes annotated directly (2):
- Hbb-b1 (hemoglobin, beta adult major chain): ISO from ClinVar PMID:10335985
- Hba-a1 (hemoglobin alpha, adult chain 1): ISO from ClinVar

Further genes annotated to more specific terms (1):
- Hba-a2 (hemoglobin alpha, adult chain 2)

Identifier: DOID:9002652
Synonyms: Alpha plus thalassemia
Parent terms: is a alpha thalassemia
Child terms with annotated genes: Alpha-Thalassemia-2, Nondeletional (1)
